GO term: nucleoside:sodium symporter activity
Species: Bos taurus
Database: Gene Ontology annotations
Description: Enables the transfer of a solute or solutes from one side of a membrane to the other according to the reaction: nucleoside(out) + Na+(out) = nucleoside(in) + Na+(in).
Identifier: GO:0005415
Parent terms: is a nucleoside transmembrane transporter activity; is a solute:sodium symporter activity
Child terms with annotated genes: pyrimidine- and adenosine-specific:sodium symporter activity (3)
Aspect: molecular function
Evidence codes: IBA biological aspect of ancestor; IEA electronic annotation

Genes annotated directly (1):
- SLC28A2 (solute carrier family 28 member 2): enables, IBA; IEA

Further genes annotated to more specific terms (2):
SLC28A3, SLC29A1
